# interneuron migration

Organism: Bos taurus
Source: Gene Ontology annotations
Aspect: biological process
Evidence codes: IEA electronic annotation

The orderly movement of an interneuron from one site to another.

Genes annotated directly (1):
- SOX1 (SRY-box transcription factor 1): involved in, IEA

Identifier: GO:1904936
Synonyms: inter neuron migration; inter-neuron migration
Parent terms: is a neuron migration
